Category: DNA: telomere
Species: Caenorhabditis elegans
Database: WormCat

Genes (10):
mrt-1 pif-1 pot-1 pot-2 pot-3 rtel-1 sde-2 T23G7.3 tank-1 trt-1
